Relations of Homo sapiens RNU12 in curated interaction databases, through Pathway Commons

RNU12 interacts with DHX15 (BioGRID) [PMID 15146077]; EFTUD2 (BioGRID) [PMID 15146077]; INTS10 (IntAct) [PMID 32647223]; INTS13 (IntAct) [PMID 32647223]; INTS14 (IntAct) [PMID 32647223]; PDCD7 (BioGRID) [PMID 15146077]; PHF5A (BioGRID) [PMID 15146077]; PRPF6 (BioGRID) [PMID 15146077]; PRPF8 (BioGRID) [PMID 15146077]; RNPC3 (BioGRID) [PMID 15146077]; SF3B1 (BioGRID) [PMID 15146077]; SF3B2 (BioGRID) [PMID 15146077]; SF3B3 (BioGRID) [PMID 15146077]; SF3B4 (BioGRID) [PMID 15146077]; SNORD13 (IntAct) [PMID 27184079]; SNRNP200 (BioGRID) [PMID 15146077]; SNRNP25 (BioGRID) [PMID 15146077]; SNRNP35 (BioGRID) [PMID 15146077]; SNRNP48 (BioGRID) [PMID 15146077]; SNRPD1 (BioGRID) [PMID 15146077]; SNRPD2 (BioGRID) [PMID 15146077]; SNRPD3 (BioGRID) [PMID 15146077]; SNRPG (BioGRID) [PMID 15146077]; TRIM25 (BioGRID) [PMID 29117863]; U2AF1 (BioGRID) [PMID 15146077].
RNU12 interacts with VIRMA (BioGRID) [PMID 29507755]; YBX1 (BioGRID) [PMID 15146077]; ZCRB1 (BioGRID) [PMID 15146077]; ZMAT5 (BioGRID) [PMID 15146077].